Organism: Homo sapiens
Source: Alliance of Genome Resources disease annotations
Evidence codes: IAGP association of genotype and phenotype; IEA electronic annotation

Associated genes (5):
- NOG (noggin): implicated via orthology, IEA based on Nog (Mmu)
- SHH (sonic hedgehog signaling molecule): marker via orthology, IEA based on Shh (Rno)
- GLI2 (GLI family zinc finger 2): marker via orthology, IEA based on Gli2 (Rno)
- CTNNA3 (catenin alpha 3): implicated, IAGP PMID:35199045
- HNF1B (HNF1 homeobox B): implicated, IAGP PMID:35199045

Disease: esophageal atresia/tracheoesophageal fistula
A gastrointestinal system disease that is characterized by abnormal development of the esophagus and trachea where the upper esophagus does not connect (atresia) to the lower esophagus and stomach and may also include tracheoesophageal fistula where the esophagus and the trachea are abnormally connected which allows fluids from the esophagus to get into the airways and interfere with breathing.
Identifier: DOID:0080171
Synonyms: Ea-Tef; esophageal atresia and/or tracheoesophageal fistula; esophageal atresia with or without tracheoesophageal fistula; tracheoesophageal fistula with or without esohageal atresia
Parent terms: is a esophageal atresia; is a Tracheoesophageal Fistula
